# protein-containing complex localization to centriolar satellite

Organism: Bos taurus
Source: Gene Ontology annotations
Aspect: biological process
Evidence codes: IEA electronic annotation

A protein-containing complex localization by which the complex is transported to, or maintained in, the centriolar satellite.

Genes annotated directly (1):
- PCM1 (pericentriolar material 1): involved in, IEA

Identifier: GO:0140706
Parent terms: is a protein-containing complex localization
